Disease: amyotrophic lateral sclerosis type 19
Species: Drosophila melanogaster
Database: Alliance of Genome Resources disease annotations
Description: An amyotrophic lateral sclerosis that has material basis in mutation in the ERBB4 gene on chromosome 2.
Identifier: DOID:0060210
Synonyms: ALS19; amyotrophic lateral sclerosis 19
Parent terms: is a amyotrophic lateral sclerosis
Evidence codes: IEA electronic annotation

Associated genes (1):
- Egfr (Epidermal growth factor receptor): implicated via orthology, IEA based on ERBB4 (Hsa)
